microRNA set: ZC3H4
Species: Homo sapiens
Database: miEAA, NPInter mature

microRNAs (45):
- hsa-miR-1207-3p
- hsa-miR-1243
- hsa-miR-125a-3p
- hsa-miR-1270
- hsa-miR-1287-5p
- hsa-miR-1299
- hsa-miR-140-3p
- hsa-miR-141-3p
- hsa-miR-185-3p
- hsa-miR-200a-3p
- hsa-miR-200b-3p
- hsa-miR-20a-3p
- hsa-miR-21-3p
- hsa-miR-217-5p
- hsa-miR-223-3p
- hsa-miR-3065-3p
- hsa-miR-3125
- hsa-miR-3148
- hsa-miR-3158-3p
- hsa-miR-3164
- hsa-miR-3198
- hsa-miR-331-3p
- hsa-miR-34a-3p
- hsa-miR-34b-3p
- hsa-miR-34c-3p
- hsa-miR-373-3p
- hsa-miR-374c-5p
- hsa-miR-4275
- hsa-miR-4285
- hsa-miR-4289
- hsa-miR-4306
- hsa-miR-4309
- hsa-miR-449a
- hsa-miR-449b-3p
- hsa-miR-496
- hsa-miR-497-3p
- hsa-miR-501-3p
- hsa-miR-545-3p
- hsa-miR-548d-3p
- hsa-miR-609
- hsa-miR-616-3p
- hsa-miR-655-3p
- hsa-miR-7-2-3p
- hsa-miR-892a
- hsa-miR-940
